Gene set: H2AFX
Species: Homo sapiens
Database: Harmonizome dataset MSigDB Cancer Gene Co-expression Modules
Description: H2A histone family, member X. Histones are basic nuclear proteins that are responsible for the nucleosome structure of the chromosomal fiber in eukaryotes. Two molecules of each of the four core histones (H2A, H2B, H3, and H4) form an octamer, around which approximately 146 bp of DNA is wrapped in repeating units, called nucleosomes. The linker histone, H1, interacts with linker DNA between nucleosomes and functions in the compaction of chromatin into higher order structures. This gene encodes a member of the histone H2A family, and generates two transcripts through the use of the conserved stem-loop termination motif, and the polyA addition motif. [provided by RefSeq, Jul 2008] (NCBI Entrez Gene Database, 3014)
Link: http://www.broadinstitute.org/gsea/msigdb/cards/GNF2_H2AFX
Set type: co-expressed gene
Association: gene-gene associations by co-expression of genes across collections of microarray samples
Measurement: gene expression by microarray or RNA-seq

Genes (31):
ASPM, AURKA, BIRC5, CCNA2, CCNB2, CCNF, CDC20, CDCA8, CDK1, CENPE, CENPF, DLGAP5, DNAJC9, FOXM1, H2AX, HMGB2, KIF18B, MCM2, NSD2, NUSAP1, PCNA, PRC1, PTTG1, RRM1, RRM2,
SHCBP1, SMC4, TMPO, TYMS, UBE2S, ZWINT
